GO term: DNA-(abasic site) binding
Species: Schizosaccharomyces pombe
Database: Gene Ontology annotations
Description: Binding to a DNA site that has neither a purine nor a pyrimidine base. Apurinic sites can form spontaneously or when DNA glycosylase removes a damaged base.
Identifier: GO:0140431
Synonyms: DNA AP site binding; DNA-(apurinic site/apyrimidinic site) binding
Parent terms: is a damaged DNA binding
Aspect: molecular function
Evidence codes: IDA direct assay

Genes annotated directly (1):
- mag2 (DNA-3-methyladenine glycosylase Mag2): enables, IDA PMID:23245849
